Organism: Homo sapiens
Source: miEAA, NPInter precursor

microRNAs (2):
- hsa-mir-181c
- hsa-mir-181d

microRNA set: ZNF226
